# Pyoderma

Organism: Homo sapiens
Source: Human Phenotype Ontology gene annotations

Any manifestation of a skin disease associated with the production of pus.

Genes with this phenotype in their diseases (7):
- BTK (Bruton tyrosine kinase): Bruton-type agammaglobulinemia (OMIM:300755); isolated growth hormone deficiency type III (OMIM:307200)
- FOXN1 (forkhead box N1): Nezelof syndrome (OMIM:242700)
- IL10RA (interleukin 10 receptor subunit alpha): inflammatory bowel disease 28 (OMIM:613148, 1/1)
- LAMA3 (laminin subunit alpha 3): Severe generalized junctional epidermolysis bullosa (ORPHA:79404, very rare)
- LAMB3 (laminin subunit beta 3): Severe generalized junctional epidermolysis bullosa (ORPHA:79404, very rare)
- LAMC2 (laminin subunit gamma 2): Severe generalized junctional epidermolysis bullosa (ORPHA:79404, very rare)
- TRAF3 (TNF receptor associated factor 3): immunodeficiency 132B (OMIM:621096, 1/1)

Identifier: HP:0000999
Synonyms: Pus-filled lesion
Parent terms: is a Recurrent bacterial skin infections
